GO term: dolichol kinase activity
Species: Mus musculus
Database: Gene Ontology annotations
Description: Catalysis of the reaction: CTP + dolichol = CDP + dolichyl phosphate.
Identifier: GO:0004168
Parent terms: is a kinase activity; is a phosphotransferase activity, alcohol group as acceptor
Aspect: molecular function
Evidence codes: IBA biological aspect of ancestor; IEA electronic annotation; ISO sequence orthology; ISS sequence or structural similarity

Genes annotated directly (1):
- Dolk (dolichol kinase): enables, IEA; ISS; IBA; ISO
